Organism: Mus musculus
Source: Enrichr library ChEA 2022
Set type: target genes near binding peaks of a transcription factor in ChIP experiments
Resource: https://maayanlab.cloud/chea3/

Genes (897):
Aasdhppt, Abhd11, Abhd14b, Acadl, Acadsb, Acat1, Accs, Acot1, Acss1, Actn2, Acvr2b, Adamts5, Adamts6, Adamtsl3, Adck1, Adhfe1, Adig, Adipor2, Aftph, Agap1, Agmo, Akap10, Aldh18a1, Aldh3a2, Aldh3b1,
Aldh9a1, Aldoc, Alpk1, Amigo3, Ank3, Ankk1, Ankle2, Ankrd10, Ankrd22, Ankzf1, Ap1g1, Apobr, Aqp9, Arf3, Arf6, Arg1, Arhgap11a, Arhgap21, Arhgap28, Arhgap32, Arhgap8, Arhgef10l, Arhgef16, Arhgef19, Arhgef38,
Arhgef5, Arid5a, Arih1, Arl1, Arl5b, Arpc1b, Asah1, Aspn, Atad2, Atf4, Atf6, Atg10, Atg16l1, Atg9a, Atmin, Atp2c1, Atp6v0a2, Atp6v1b2, Atp8b1, Atrnl1, Atxn7l1, Aup1, B3galt5, Banp, Bard1,
Bcl6, Bclaf1, Bdh1, Birc3, Bmf, Brpf1, Bsdc1, Btn2a2, C1qa, C2cd3, Cad, Calm3, Calml3, Camta1, Caprin2, Capsl, Card6, Card9, Casp12, Casp4, Casp8, Cast, Cav2, Cbl, Cblc,
Cc2d1a, Ccdc122, Ccdc32, Ccdc59, Ccdc74a, Ccl2, Ccm2, Ccnb2, Ccnl1, Cct5, Cd14, Cd2ap, Cd72, Cd9, Cdc27, Cdcp2, Cdhr1, Cdk5rap1, Cdk7, Cdkn1a, Ceacam20, Cebpd, Cept1, Chdh, Chek2,
Chka, Cish, Cited4, Clasp2, Clcc1, Cldn12, Cldn7, Cldn8, Clic4, Clk1, Clptm1l, Clpx, Cltc, Cmc1, Cmtm5, Cmtm6, Cmtm8, Cmya5, Cndp2, Cnga4, Cnot4, Cnot6, Cnst, Col16a1, Col24a1,
Commd7, Commd9, Coro2a, Cox5a, Cox6c, Cp, Cpne8, Cpsf2, Cpsf4l, Cr1l, Creb3, Creb5, Crip2, Crip3, Crls1, Csf2rb, Csn1s1, Csn2, Csn3, Cstf3, Ctsc, Ctsh, Cuta, Cx3cl1, Cyb561,
Cyb5b, Cyp1b1, Cyp39a1, Dbp, Dcaf12, Dcaf4, Dclk1, Dcp1a, Dcps, Ddx20, Ddx39b, Ddx51, Ddx52, Deptor, Dgka, Dhrs13, Dhx35, Dhx58, Dnajc16, Dnajc2, Dnajc6, Dok4, Dpf3, Dph3, Dpm3,
Dpp6, Dram2, Dsg2, Dtna, Eaf2, Echdc3, Ecm2, Edn2, Eef1e1, Efs, Ehd1, Ehd4, Ehhadh, Lbp, Eif2ak2, Eif4e, Eif4ebp1, Eif5a, Elf3, Elovl1, Elovl6, Eml1, Emp1, Enpp3, Epha8, Ergic1,
Esf1, Esrp2, Etv6, Exoc7, Exosc6, Exph5, Extl1, Faf1, Fam114a1, Fam167b, Fam168a, Fam20a, Farsb, Fas, Fastk, Fat4, Fbxl20, Fbxo33, Fcrlb, Fem1c, Fermt1, Fes, Fez2, Fgfbp1, Fitm2,
Fkbp11, Flnb, Fmo2, Fn3k, Fpgs, Frk, Fundc2, Fzd7, Gab1, Gabarap, Galnt3, Gbp2, Gbp3, Gbp5, Gbp6, Gbp7, Gdf5, Gdi2, Gfod2, Ggct, Ggps1, Gm2a, Gmds, Gmppb, Gna14,
Golga7, Gorasp2, Gpm6b, Gpr137, Gpr155, Gpr180, Gpr55, Gprc5c, Gprin3, Gpx1, Gramd1b, Grhl2, Grhl3, Grk1, Gsdmc, Gsta3, Gtf2a2, Gtf2b, Gtf2h4, Gtf3c2, Gulp1, H6pd, Hdac1, Hddc2, Hephl1,
Herc3, Hexim1, Hgd, Hibch, Hmgcll1, Hmgxb3, Hmox2, Hnrnpc, Hnrnph1, Hnrnpr, Hook2, Hopx, Hr, Hscb, Hsd17b7, Hsd3b7, Hspa13, Hspbp1, Htra2, Ibtk, Ica1, Id2, Ier3, Ifi35, Ifnar2,
Ift20, Ift80, Igfals, Igsf5, Igsf6, Igsf9, Ikzf2, Ikzf4, Ikzf5, Il10rb, Il13ra2, Il15, Il15ra, Il17rb, Il17re, Il18bp, Il18r1, Il18rap, Il1rl2, Il33, Il34, Ino80c, Inpp1, Inpp4b, Ints4,
Ipo11, Ipo5, Ipo8, Iqck, Irf1, Irf2, Irf9, Isca2, Itga1, Itgb5, Itpka, Ivns1abp, Jkamp, Katnb1, Kbtbd13, Kbtbd3, Kcnip3, Kcnj8, Kcnk6, Kdsr, Khsrp, Klf6, Klf9, Klhdc7a, Klhl28,
Klhl33, Kntc1, Kpna1, Lalba, Lama4, Lamtor2, Larp1, Larp4, Lcn2, Ldlrad3, Lgals12, Lgals8, Lims1, Lipk, Lmbr1, Lmna, Lmo4, Lnpep, Lpgat1, Lpo, Lpp, Lrch3, Lrrc49, Lsm4, Ltf,
Lyn, Lypla2, Lyzl4, Maff, Map3k6, Mapk14, Mapk4, Mavs, Mbd2, Mbd5, Mbnl2, Mdfic, Mdga2, Mdm2, Med17, Med18, Mettl1, Mettl13, Mettl22, Mfge8, Mitd1, Mlkl, Mlxip, Mlycd, Mos,
Mocs2, Mon1a, Mr1, Mrpl22, Mrpl30, Msto1, Mtf2, Mtfp1, Mtmr10, Muc1, Muc15, Mx2, Myadm, Mybl2, Myd88, Myl4, Nmi, N4bp2, N4bp3, Naa30, Naga, Nagk, Nampt, Nars2, Nav3,
Nbr1, Ndufs4, Ndufv1, Nek7, Neu2, Nfib, Nfxl1, Ngef, Nipal2, Nisch, Nlrx1, Nnt, Noc4l, Nod1, Nod2, Nos1ap, Npas2, Npc2, Cnp, Nr4a2, Nrp1, Nsun4, Nudt7, Numb, Nup153,
Nup88, Nupr1, Nwd1, Odc1, Ogn, Oit3, Olah, Olfm4, Omd, Oplah, Orai1, Orc3, Orc4, Osbpl1a, Osbpl7, Otop1, Oxnad1, P2rx7, Pafah2, Pank3, Panx3, Papola, Parp14, Parp16, Parp8,
Pbk, Pcbp4, Pccb, Pcdh1, Pcdh12, Pcf11, Pcgf5, Pctp, Pde9a, Pdgfd, Pdha1, Pdik1l, Pdss1, Pdzk1ip1, Pelo, Per1, Per3, Perp, Pex16, Pfkfb2, Pglyrp1, Phip, Phlda1, Phtf1, Phyhd1,
Pi4kb, Picalm, Pigr, Pik3c2a, Pik3c2g, Pik3cb, Pik3r1, Pink1, Pinx1, Pip5k1a, Pipox, Pir, Pkn1, Pla2g2f, Pla2g4a, Plcb2, Plcl1, Plcxd2, Plekha6, Plekhf2, Plekhg6, Plekhh3, Plekhm1, Plin2, Plk2,
Plscr1, Plscr2, Plxnb1, Pmm2, Pnpo, Pnrc1, Poc5, Pold3, Polg, Polg2, Poli, Polr3a, Ppard, Ppil6, Ppm1k, Ppme1, Ppp1r12c, Ppp1r15b, Ppp1r3b, Ppp2r5b, Pramel12, Prelid2, Prkar2b, Prkch, Prlr,
Prmt1, Prmt6, Prodh, Prok1, Prom2, Prpf31, Prrc2c, Psmb10, Psmb8, Psmc2, Psmc6, Psmd3, Psmd4, Psme2, Ptafr, Ptk2b, Ptpn2, Ptpn4, Ptprk, Pmp22, Pycard, Pygb, Pzp2, Rab10, Rab25,
Rab3ip, Rab5a, Rabgef1, Ralbp1, Raly, Rap1b, Rapgef2, Rapgef3, Rars2, Rasef, Rasgrp1, Rassf9, Rbm25, Rbm27, Rbm47, Rbms1, Rcan3, Pan2, Reep5, Repin1, Rexo2, Rexo4, Rgmb, Rgp1, Rgs14,
Rhbdf1, Rhbdl2, Rhoc, Rassf4, Riok2, Ripk1, Rlim, Rnase1, Rnasel, Rnf130, Rnf31, Rorc, Rpain, Rpl7l1, Rprd2, Rps3, Rptor, Rraga, Rrn3, Rrp15, Rsbn1, Rsrc2, Rtn4, Rwdd1, S100a8,
S100pbp, Saa1, Sack1a, Samhd1, Sash1, Sat1, Sbno2, Scg5, Sdcbp2, Sec61g, Selenbp1, Sema3c, Sema3e, Sema6a, Serpina11, Serpinb5, Serpine1, Sertad3, Sertad4, Aig1, Sft2d2, Sftpd, Sgk2, Sh2b2, Shb,
Shisa4, Shmt1, Shq1, Sipa1l2, Sipa1l3, Ski, Slc15a2, Slc16a14, Slc1a4, Slc1a6, Slc22a1, Slc22a5, Slc25a10, Slc25a27, Slc25a29, Slc25a30, Slc25a35, Slc25a42, Slc27a1, Slc2a9, Slc30a2, Slc31a2, Slc35a3, Slc35e4, Slc37a1,
Slc38a10, Slc38a7, Slc39a8, Slc41a2, Slc44a3, Slc50a1, Slc5a1, Slc5a12, Slc5a5, Slc5a6, Slc67a2, Slc6a18, Slc75a1, Slc7a11, Slc7a4, Slc9a4, Slco2a1, Slco4c1, Smad5, Smc4, Smc6, Smpd2, Snap23, Snd1, Snf8,
Snrnp27, Snrnp35, Sntb1, Snx3, Socs1, Socs2, Socs3, Sod1, Xdh, Sparc, Spef2, Spint1, Sptlc2, Sptlc3, Spty2d1, Srd5a3, St3gal3, St3gal4, St6galnac1, St6galnac3, Stac2, Stambpl1, Stap2, Stard3, Stard5,
Stat1, Stat2, Stat3, Stc1, Stc2, Steap4, Stk11, Stk24, Stk40, Stox2, Strada, Stx16, Stx18, Stxbp6, Syncrip, Syt8, Sytl1, Sytl4, Tab3, Tacr3, Taf4b, Taldo1, Tatdn2, Tbc1d13, Tbc1d4,
Tbc1d5, Tbc1d8, Tbkbp1, Tcf3, Tcn2, Tead1, Tead4, Tex2, Tfpt, Tgm1, Thbd, Thoc1, Tial1, Timm44, Tjp2, Tkt, Tln1, Tlr3, Tlr4, Tmbim6, Tmed5, Tmem109, Tmem120a, Tmem144, Tmem168,
Tmem177, Tmem184a, Tmem186, Tmem204, Tmem220, Tmem37, Tmem59, Tmod3, Tmprss13, Tmtc2, Tnc, Tnfaip1, Tnfaip8l3, Tnfrsf11a, Tnfrsf19, Tnfsf15, Tnfsf8, Tnik, Tnks2, Tnnc1, Lcp1, Tpd52l1, Tpp2, Tpt1, Trabd,
Traf1, Traf6, Traip, Tram2, Trdmt1, Trex1, Trib3, Trim15, Trim36, Trim55, Trim6, Trim72, Trip10, Trip11, Trnt1, Tsc22d4, Tsku, Tspan8, Tspyl1, Ttc22, Ttpa, Tuba1c, Tuba4a, Tulp3, Txlna,
Txlnb, Uap1l1, Ubash3b, Ube2g2, Ubp1, Ubxn7, Ucp3, Ugdh, Upb1, Upk2, Uqcrc2, Usp25, Usp38, Usp46, Usp6nl, Uspl1, Vamp4, Vgll4, Vps13b, Vps53, Vps72, Vta1, Vwa5a, Wac, Wdr11,
Wdsub1, Wfdc2, Wfdc3, Whr1, Wipf1, Wwox, Xk, Yars2, Yipf7, Zbp1, Zbtb10, Zbtb34, Zbtb39, Zc3hc1, Zdhhc7, Zfp28, Zfp36l1, Zfp36l2, Zscan10, Zscan18, Zyx

Set: STAT5 23275557 ChIP-Seq MAMMARY-EPITHELIUM Mouse
Study: PMID:23275557
